Therapeutic Target Database, clinical trial target

Drugs by highest clinical status
Phase 2: LB-100 (inhibitor)

Synonyms: PP2A
Target: Serine/threonine PP2A (PP2A)
